CREBBP (CREB binding lysine acetyltransferase)
Homo sapiens, TransmiR v3, literature

Activated microRNAs (2):
- hsa-mir-1246: B cells, ChIP; PMID 36165173
- hsa-mir-21: PMID 24983504, 21555366
